GO term: protein polyubiquitination
Species: Homo sapiens
Database: Gene Ontology annotations
Description: Addition of multiple ubiquitin groups to a protein, forming a ubiquitin chain.
Identifier: GO:0000209
Synonyms: protein polyubiquitinylation; protein polyubiquitylation
Parent terms: is a protein ubiquitination
Child terms with annotated genes: protein K29-linked ubiquitination (14); protein K27-linked ubiquitination (15); protein K63-linked ubiquitination (75); protein K48-linked ubiquitination (96); protein K11-linked ubiquitination (39); protein K6-linked ubiquitination (16); protein linear polyubiquitination (3); protein branched polyubiquitination (19); protein K33-linked ubiquitination (2)
Aspect: biological process
Evidence codes: IBA biological aspect of ancestor; IDA direct assay; IEA electronic annotation; IMP mutant phenotype; ISS sequence or structural similarity; TAS traceable author statement

Genes annotated directly (95):
- PRKN (parkin RBR E3 ubiquitin protein ligase): involved in, IDA (has input GPR37) PMID:12150907; IDA PMID:16227987; IDA PMID:18541373; IDA PMID:19880420; 1 more
- UBE2E1 (ubiquitin conjugating enzyme E2 E1): involved in, IDA PMID:15247280; IDA PMID:16522193
- UBE2V1 (ubiquitin conjugating enzyme E2 V1): involved in, TAS PMID:10089880
- RNF125 (ring finger protein 125): involved in, IDA PMID:27411375; IBA
- KBTBD2 (kelch repeat and BTB domain containing 2): acts upstream of or within positive effect, IDA PMID:27708159; IDA (has input PIK3R1) PMID:27708159
- FBXO4 (F-box protein 4): involved in, IDA PMID:16275645; IDA PMID:20181953; IBA
- UBE3A (ubiquitin protein ligase E3A): involved in, IEA; IBA
- AMBRA1 (autophagy and beclin 1 regulator 1): involved in, IDA PMID:30217973
- RNF220 (ring finger protein 220): involved in, IDA PMID:32814877; IDA PMID:38324685
- SKP1 (S-phase kinase associated protein 1): involved in, IDA (has input CTNNB1) PMID:12820959
- RBX1 (ring-box 1): involved in, IDA (has input UniProtKB:P34808) PMID:14528312
- PEX12 (peroxisomal biogenesis factor 12): involved in, IDA PMID:24662292
- RNF183 (ring finger protein 183): involved in, IDA PMID:26567849; IMP PMID:29507230
- RNF31 (ring finger protein 31): involved in, IDA PMID:12629548; IDA PMID:17006537; IEA
- RNF167 (ring finger protein 167): involved in, IDA PMID:16314844
- RC3H1 (ring finger and CCCH-type domains 1): involved in, IDA PMID:26489670; IBA
- PELI1 (pellino E3 ubiquitin protein ligase 1): involved in, IDA (occurs in hepatocyte; has input HPD) PMID:31537781; IEA
- MKRN1 (makorin ring finger protein 1): involved in, IDA PMID:19536131; IEA
- FBXL17 (F-box and leucine rich repeat protein 17): involved in, IDA PMID:27234298
- DZIP3 (DAZ interacting zinc finger protein 3): involved in, IDA PMID:12538761; IEA; IBA
- MUL1 (mitochondrial E3 ubiquitin protein ligase 1): involved in, IDA PMID:21597459
- FBXL7 (F-box and leucine rich repeat protein 7): involved in, IDA PMID:25778398; IMP PMID:28218735; IEA
- BCL2 (BCL2 apoptosis regulator): acts upstream of or within, IDA PMID:16717086
- IRF2BP1 (interferon regulatory factor 2 binding protein 1): involved in, IDA (has input JDP2) PMID:18671972
- UBE2D2 (ubiquitin conjugating enzyme E2 D2): involved in, IDA PMID:15247280
- PEX10 (peroxisomal biogenesis factor 10): involved in, IDA PMID:24662292
- TRIP12 (thyroid hormone receptor interactor 12): involved in, IDA PMID:30982744; IBA
- CUL3 (cullin 3): involved in, IDA (has input UniProtKB:P34808) PMID:14528312; IDA PMID:19261606; IEA
- TNKS2 (tankyrase 2): involved in, IDA PMID:19759537; IDA PMID:21478859; IEA
- DDA1 (DET1 and DDB1 associated 1): involved in, IMP PMID:31686031
- UBE3D (ubiquitin protein ligase E3D): involved in, IDA (has input CCNB1) PMID:15749827; IBA
- UBE2D3 (ubiquitin conjugating enzyme E2 D3): involved in, IDA PMID:14765125; IDA PMID:16522193
- BIRC2 (baculoviral IAP repeat containing 2): involved in, IDA PMID:11907583
- STUB1 (STIP1 homology and U-box containing protein 1): involved in, IDA PMID:15781469; IDA (has input ATCAY) PMID:16275660; IMP PMID:19713937; IBA
- AMFR (autocrine motility factor receptor): involved in, IDA PMID:17310145; IDA PMID:19103148; IMP (has input GPI; part of ERAD pathway) PMID:24810856
- MKRN3 (makorin ring finger protein 3): involved in, IEA; ISS
- MDM2 (MDM2 proto-oncogene): involved in, TAS (has input TP53; part of proteasome-mediated ubiquitin-dependent protein catabolic process) PMID:23150757
- TMEM129 (transmembrane protein 129, E3 ubiquitin ligase): involved in, IDA PMID:24807418
- SASH1 (SAM and SH3 domain containing 1): acts upstream of or within, IDA PMID:23776175
- UBE2V2 (ubiquitin conjugating enzyme E2 V2): involved in, TAS PMID:10089880
- UBE2D1 (ubiquitin conjugating enzyme E2 D1): involved in, IDA PMID:15247280; IDA PMID:16275645
- KLHL42 (kelch like family member 42): involved in, IDA PMID:19261606; IBA
- UBE3C (ubiquitin protein ligase E3C): involved in, IDA PMID:11278995; IEA; IBA
- DDB2 (damage specific DNA binding protein 2): involved in, IDA PMID:12732143
- SPOP (speckle type BTB/POZ protein): involved in, IDA (has input UniProtKB:P34808) PMID:14528312
- RNF20 (ring finger protein 20): involved in, IDA PMID:19037095
- HUWE1 (HECT, UBA and WWE domain containing E3 ubiquitin protein ligase 1): involved in, IDA PMID:15989957
- TNKS (tankyrase): involved in, IDA PMID:19759537; IDA PMID:21478859; IEA
- FBXW11 (F-box and WD repeat domain containing 11): involved in, IDA PMID:20347421; IEA
- TRIM21 (tripartite motif containing 21): involved in, IDA PMID:16297862
- PRAME (PRAME nuclear receptor transcriptional regulator): involved in, IDA PMID:21822215
- SHPRH (SNF2 histone linker PHD RING helicase): involved in, IDA PMID:17108083; IBA
- ZNF738 (zinc finger protein 738): involved in, ISS
- DTL (denticleless E3 ubiquitin protein ligase adapter): involved in, TAS PMID:17085480; IDA PMID:18794347
- PRPF19 (pre-mRNA processing factor 19): acts upstream of or within, IDA PMID:11435423
- C10orf90 (chromosome 10 open reading frame 90): involved in, ISS
- TOPORS (TOP1 binding arginine/serine rich protein, E3 ubiquitin ligase): involved in, IDA PMID:15247280; IBA
- ARIH2 (ariadne RBR E3 ubiquitin protein ligase 2): involved in, IDA PMID:16118314; IDA PMID:19340006
- PIK3R1 (phosphoinositide-3-kinase regulatory subunit 1): acts upstream of or within positive effect, IDA PMID:27708159
- NHLRC1 (NHL repeat containing E3 ubiquitin protein ligase 1): involved in, IDA PMID:15930137; IBA
- BTRC (beta-transducin repeat containing E3 ubiquitin protein ligase): involved in, IDA (has input CTNNB1) PMID:12820959; IMP (has input NFKBIA) PMID:12820959; IEA
- MARCHF1 (membrane associated ring-CH-type finger 1): involved in, IDA PMID:19117940; IMP PMID:27577745; IBA
- ERCC8 (ERCC excision repair 8, CSA ubiquitin ligase complex subunit): involved in, IDA PMID:12732143; IBA
- TRAF6 (TNF receptor associated factor 6): involved in, IDA PMID:15125833; IDA PMID:19675569; IEA
- RBCK1 (RANBP2-type and C3HC4-type zinc finger containing 1): involved in, IDA PMID:12629548; IDA PMID:17006537; IEA
- HLTF (helicase like transcription factor): involved in, IDA PMID:18316726; IDA PMID:18719106
- UBE2H (ubiquitin conjugating enzyme E2 H): involved in, IBA; IEA
- RC3H2 (ring finger and CCCH-type domains 2): involved in, IMP PMID:24448648; IDA PMID:26489670; IBA
- CDC34 (cell division cycle 34, ubiquitin conjugating enzyme): involved in, IDA PMID:20347421; IBA
- CTNNB1 (catenin beta 1): involved in, IDA PMID:29374064
- TRIM32 (tripartite motif containing 32): involved in, IDA PMID:18632609; IEA
- UBE2L3 (ubiquitin conjugating enzyme E2 L3): involved in, IDA PMID:10888878; IDA PMID:14765125
- LRSAM1 (leucine rich repeat and sterile alpha motif containing 1): involved in, IDA PMID:18077552
- RNF41 (ring finger protein 41): involved in, IDA PMID:14765125; IDA PMID:18541373; IDA (has input PRKN) PMID:18541373; IEA
- UBR5 (ubiquitin protein ligase E3 component n-recognin 5): involved in, IDA PMID:21118991; IDA PMID:28689657; IBA
- BFAR (bifunctional apoptosis regulator): involved in, IDA (has input TMBIM6) PMID:21068390
- DCAF15 (DDB1 and CUL4 associated factor 15): involved in, IDA PMID:28302793; IDA PMID:28437394; IDA PMID:31452512; IDA PMID:31686031
- RUSC1 (RUN and SH3 domain containing 1): involved in, IDA PMID:19365808
- UBE2N (ubiquitin conjugating enzyme E2 N): involved in, IMP (has input H2AX; causally upstream of double-strand break repair via homologous recombination; has input H2AX; causally upstream of DNA double-strand break processing) PMID:17349954; IEA
- RMND5A (required for meiotic nuclear division 5 homolog A): involved in, ISS
- PPIL2 (peptidylprolyl isomerase like 2): acts upstream of or within, IDA PMID:11435423
- RNF123 (ring finger protein 123): involved in, IDA (part of protein maturation) PMID:25860612
- MARCHF5 (membrane associated ring-CH-type finger 5): involved in, IDA PMID:16936636; IBA
- PELI2 (pellino E3 ubiquitin protein ligase family member 2): involved in, IEA; IBA
- UBE3B (ubiquitin protein ligase E3B): involved in, IEA; IBA
- TRIM36 (tripartite motif containing 36): involved in, IMP PMID:41323265
- CBFB (core-binding factor subunit beta): involved in, IMP PMID:22190036
- CDKN2A (cyclin dependent kinase inhibitor 2A): involved in, IDA PMID:18305112
- TAF1 (TATA-box binding protein associated factor 1): involved in, IDA (has input AR) PMID:20181722
- UBE2K (ubiquitin conjugating enzyme E2 K): involved in, IBA; IEA
- MARCHF8 (membrane associated ring-CH-type finger 8): involved in, IDA PMID:19117940; IBA
- SMURF1 (SMAD specific E3 ubiquitin protein ligase 1): involved in, IDA (has input TGFBR1; part of negative regulation of transforming growth factor beta receptor signaling pathway; has input SMAD7) PMID:11278251; IDA PMID:19937093
- RNF135 (ring finger protein 135): involved in, IDA PMID:31006531; IEA
- UBE2A (ubiquitin conjugating enzyme E2 A): involved in, TAS; IBA
- UBOX5 (U-box domain containing 5): involved in, ISS; IBA

Genes annotated directly: involved in, IEA (18):
PELI3 RNF115 MKRN4P RNF152 NQO1 TRIM6 HECTD2 WDR77 RNF180 CBL ZSWIM2 TRAF3IP2 KLHL3 MKRN2 CUL4B A0ABJ7H351 RNF126 TRIM58

Genes annotated directly: involved in, IBA (24):
- UBE2U (ubiquitin conjugating enzyme E2 U)
- UBE2QL1 (ubiquitin conjugating enzyme E2 QL1)
- FBXO28 (F-box protein 28)
- UBE2J2 (ubiquitin conjugating enzyme E2 J2)
- UBE2S (ubiquitin conjugating enzyme E2 S)
- UBE2W (ubiquitin conjugating enzyme E2 W)
- TRIM3 (tripartite motif containing 3)
- RNF114 (ring finger protein 114)
- UBE2B (ubiquitin conjugating enzyme E2 B)
- UBE2T (ubiquitin conjugating enzyme E2 T)
- UBE2L6 (ubiquitin conjugating enzyme E2 L6)
- UBE2G1 (ubiquitin conjugating enzyme E2 G1)
- UBE2R2 (ubiquitin conjugating enzyme E2 R2)
- WSB1 (WD repeat and SOCS box containing 1)
- UBE2G2 (ubiquitin conjugating enzyme E2 G2)
- TRIM2 (tripartite motif containing 2)
- UBE2J1 (ubiquitin conjugating enzyme E2 J1)
- UBE2NL (ubiquitin conjugating enzyme E2 N like (gene/pseudogene))
- NHLRC3 (NHL repeat containing 3)
- TRIM71 (tripartite motif containing 71)
- UBE2Q1 (ubiquitin conjugating enzyme E2 Q1)
- RNF166 (ring finger protein 166)
- UBE2C (ubiquitin conjugating enzyme E2 C)
- WSB2 (WD repeat and SOCS box containing 2)

Genes annotated directly: involved in, TAS (5):
TPP2 THOP1 NPEPPS LNPEP BLMH

Further genes annotated to more specific terms (111):
UBE2Q2, KBTBD7, TRIM8, TTC3, SPSB3, MARCHF6, UBE2E3, RNF25, WDR24, CDC23, MAGEL2, DTX3L, RNF14, IFI27, IL17RB, IL17B, RNF34, ANAPC7, ANAPC16, RNF187, IL17RA, TRIM26, TRIM25, ANAPC4, TRIM27,
DTX4, UBR2, FBXO38, HACE1, TRIM22, TRIM5, CUL1, BRCA1, NT5C2, BARD1, ANAPC13, RNF146, CDC16, IL17RC, XIAP, CUL5, ARRDC4, IL17C, UBE2E2, UBR4, RNF7, FBXO9, ZNF598, TRAF2, RNF229,
TRIM69, TRIM62, SHARPIN, TNFAIP3, TRIM55, ANAPC11, UBE2L5, FZR1, RNF5, RFFL, IL17A, RNF170, TRIM65, RNF8, KLHL20, AREL1, SKP2, ANAPC1, RNF26, ZNRF2, CDC27, RNF144A, RNF185, MID2, FBXO7,
NBN, ANAPC5, AKTIP, KCMF1, ZNRF1, RNF216, CBLB, RNF213, TRIM56, ZFP91, NEDD4L, ANAPC10, IL17RE, SYVN1, IL25, TRIM31, KBTBD6, RNF39, CDC26, RNF186, ASB11, TRIM10, WWP2, RNF168, UBE2O,
ITCH, IL17F, ANAPC15, UBE2D4, RNF4, ANAPC2, MYCBP2, TRAF7, NEDD4, TRIM45, RNF6
